Organism: Homo sapiens
Source: GenCC gene-disease validity submissions

Genes (1):
- UBAP2L (ubiquitin associated protein 2 like): definitive (autosomal dominant, Ambry Genetics); moderate (autosomal dominant, G2P) PMID:35977029; strong (autosomal dominant, PanelApp Australia) PMID:35977029

Disease: neurodevelopmental disorder with impaired language, behavioral abnormalities, and dysmorphic facies
Identifier: MONDO:0957588
